Organism: Homo sapiens
Source: Harmonizome dataset TISSUES Curated Tissue Protein Expression Evidence Scores
Set type: tissue
Association: protein-tissue associations by integrating evidence from manual literature curation
Measurement: association by literature curation

Genes (16):
RPL37A, DNAH11, DNAH1, DNAH3, DNAH8, DNAH7, ZBTB14, SCNN1A, LCN1, BPIFB1, DNAH10, S100A12, DNAH9, UGT2A1, DNAH6, SCNN1D

Gene list: respiratory mucosa
The mucous membrane lining the respiratory tract. (BRENDA Tissue and Enzyme Source Ontology, BTO_0000973)
